Tmem87a
Mus musculus, miEAA, miRTarBase mature

microRNAs (2):
- mmu-miR-136-5p
- mmu-miR-34b-5p
